Organism: Homo sapiens
Source: DisGeNET, all sources
Class: Disease or Syndrome

Score 0.3 or more (2):
- OPN1MW (opsin 1, medium wave sensitive)
- OPN1LW (opsin 1, long wave sensitive)

Score below 0.1, mostly text-mined (5):
- CCN2 (cellular communication network factor 2)
- DRD2 (dopamine receptor D2)
- TGFB1 (transforming growth factor beta 1)
- FTO (FTO alpha-ketoglutarate dependent dioxygenase)
- ANKK1 (ankyrin repeat and kinase domain containing 1)

Disease: BORNHOLM EYE DISEASE
UMLS: C3159311
